Organism: Canis lupus familiaris
Source: Gene Ontology annotations
Aspect: molecular function
Evidence codes: IBA biological aspect of ancestor; IEA electronic annotation; ISS sequence or structural similarity

Genes annotated directly (1):
- RPE65 (retinoid isomerohydrolase RPE65): enables, ISS

Genes annotated directly: enables, IBA; IEA (13):
- ANXA1 (annexin A1)
- ANXA10 (annexin A10)
- ANXA13 (annexin A13)
- ANXA2 (annexin A2)
- ANXA3 (annexin A3)
- ANXA4 (annexin A4)
- ANXA8L1 (annexin A8-like 1)
- ANXA9 (annexin A9)
- GSDMA (gasdermin A)
- GSDMC (gasdermin C)
- GSDMD (gasdermin D)
- LOC100687983 (annexin A2-like)
- MFGE8 (milk fat globule EGF and factor V/VIII domain containing)

Genes annotated directly: enables, IEA (42):
- RS1 (retinoschisin 1)
- SYT8 (synaptotagmin 8)
- SYT4 (synaptotagmin 4)
- ANXA11 (annexin A11)
- ANXA5 (annexin A5)
- OSBPL10 (oxysterol binding protein like 10)
- GAP43 (growth associated protein 43)
- FCHO2 (FCH and mu domain containing endocytic adaptor 2)
- SYT6 (synaptotagmin 6)
- SYT2 (synaptotagmin 2)
- SYT10 (synaptotagmin 10)
- ANXA6 (annexin A6)
- ANXA7 (annexin A7)
- CAVIN2 (caveolae associated protein 2)
- TLN1 (talin 1)
- LOC489080
- A0A8I3N425
- SYT3 (synaptotagmin 3)
- A0A8I3S7N3
- SYT12 (synaptotagmin 12)
- SYT7 (synaptotagmin 7)
- SYT11 (synaptotagmin 11)
- JPH2 (junctophilin 2)
- A0A8I3PQW5
- SYT13 (synaptotagmin 13)
- SYT5 (synaptotagmin 5)
- THBS1 (thrombospondin 1)
- APPL2 (adaptor protein, phosphotyrosine interacting with PH domain and leucine zipper 2)
- C1QA (complement C1q A chain)
- SMPD3 (sphingomyelin phosphodiesterase 3)
- C1QC (complement C1q C chain)
- A0A8I3NEP4
- SYT1 (synaptotagmin 1)
- APPL1 (adaptor protein, phosphotyrosine interacting with PH domain and leucine zipper 1)
- ADGRB1 (adhesion G protein-coupled receptor B1)
- PLEKHN1 (pleckstrin homology domain containing N1)
- SCARB2 (scavenger receptor class B member 2)
- HMGB1 (high mobility group box 1)
- CLEC19A (C-type lectin domain containing 19A)
- HAVCR1 (hepatitis A virus cellular receptor 1)
- GAS6 (growth arrest specific 6)
- OSBPL5 (oxysterol binding protein like 5)

GO term: phosphatidylserine binding
Binding to phosphatidylserine, a class of glycophospholipids in which a phosphatidyl group is esterified to the hydroxyl group of L-serine.
Identifier: GO:0001786
Parent terms: is a phospholipid binding; is a anion binding; is a modified amino acid binding
